Organism: Homo sapiens
Source: Gene Ontology annotations
Aspect: molecular function
Evidence codes: ISS sequence or structural similarity; TAS traceable author statement

Genes annotated directly (4):
- MYH3: enables, TAS
- MYH6: enables, TAS
- MYH8: enables, TAS
- PPP1CB: enables, ISS

GO term: myosin phosphatase activity
Catalysis of the reaction: phosphomyosin + H2O = myosin + phosphate.
Identifier: GO:0017018
Synonyms: myosin phosphatase, intrinsic catalyst activity
Parent terms: is a protein serine/threonine phosphatase activity
